mitochondrial tRNA wobble uridine modification
Sus scrofa, Gene Ontology annotations

The process in which a uridine in position 34 of a mitochondrial tRNA is post-transcriptionally modified.

Identifier: GO:0070899
Parent terms: is a tRNA wobble uridine modification; is a mitochondrial tRNA modification
Child terms with annotated genes: mitochondrial tRNA wobble position uridine thiolation (1)
Aspect: biological process
Evidence codes: IBA biological aspect of ancestor; IEA electronic annotation

Genes annotated directly (1):
- MTO1 (mitochondrial tRNA translation optimization 1): involved in, IBA; IEA

Further genes annotated to more specific terms (1):
- TRMU (tRNA mitochondrial 2-thiouridylase)
